Gene list: Craniosynostosis
Species: Homo sapiens
Database: Enrichr library Jensen DISEASES
Set type: genes associated with a disease
Resource: http://diseases.jensenlab.org/

Genes (20):
ASXL1 FGFR3 TWIST1 MEGF8 FREM1 MSX2 SKI CYP26B1 TCF12 POR ALX4 ERF TGFBR1 IL11RA ZIC1 CD96 FGFR1 P4HB FGFR2 EFNB1
